Organism: Mus musculus
Source: miEAA, miRTarBase mature

microRNAs (1):
- mmu-miR-122-5p

microRNA set: Tmem50b
